GO term: calcium-activated cation channel activity
Species: Bos taurus
Database: Gene Ontology annotations
Description: Enables the transmembrane transfer of an inorganic cation by a channel that opens when a calcium cation has been bound by the channel complex or one of its constituent parts.
Identifier: GO:0005227
Synonyms: calcium activated cation channel activity
Parent terms: is a monoatomic ion-gated channel activity; is a ligand-gated monoatomic cation channel activity
Child terms with annotated genes: calcium-activated potassium channel activity (11)
Aspect: molecular function
Evidence codes: IBA biological aspect of ancestor; IEA electronic annotation

Genes annotated directly (3):
- ANO10 (anoctamin 10): enables, IBA
- TMEM63C (transmembrane protein 63C): enables, IEA; IBA
- TRPM5 (transient receptor potential cation channel subfamily M member 5): enables, IBA; IEA

Genes annotated directly: enables, IEA (8):
TMEM63A, CATSPER1, TRPM4, ANO1, TMEM63B, CALHM1, CATSPER2, CATSPER4

Further genes annotated to more specific terms (11):
KCNMA1, KCNMB4, KCNN2, KCNMB3, KCNK18, KCNMB2, PKD2L1, KCNN1, KCNN4, KCNN3, KCNMB1
